microRNA set: NSG1
Species: Homo sapiens
Database: miEAA, miRTarBase mature

microRNAs (11):
- hsa-miR-6837-5p
- hsa-miR-6515-3p
- hsa-miR-193b-3p
- hsa-miR-340-3p
- hsa-miR-3918
- hsa-miR-1236-3p
- hsa-miR-6764-5p
- hsa-miR-4685-5p
- hsa-miR-6827-3p
- hsa-miR-7977
- hsa-miR-1915-3p
